# Rap210 binding targets

Organism: Arabidopsis thaliana
Source: Plant Cistrome DAP-seq (O'Malley et al. 2016)
Assay: DAP-seq on native, methylated leaf genomic DNA
Peaks: 7613
Target rule: peak summit from 1,000 bp upstream to 200 bp downstream of the gene start

Genes with a peak near their start (2724):
AT5G03660, AT3G06390, AT3G03580, AT3G06170, HVA22K, AT4G30010, AT1G17147, AT2G13440, CRD1, BARD1, LIF2, SYP32, AT1G75891, COR15A, HVA22A, AT3G58420, AT4G10112, HOS1, EHD2, AT5G08060, AT3G04732, AT1G33265, AT3G49925, AT4G10140, AT1G26100,
AT3G51750, MYB65, AT3G01830, AT4G01130, AT4G19610, AT1G32928, AT3G12440, AT2G20835, AT3G28430, AT5G27990, SIP1, GATL2, ASA2, ARIA, AXS2, AT5G26680, AT4G02760, VFB1, AT4G14620, CYP81F2, AT3G01560, ERF9, AT1G53039, AT5G58660, MPK12,
APEM9, AT5G47229, LCR31, AT3G21900, ARF1, CER9, XT2, AT5G59945, UBC12, AT3G19630, ATI1, ASHR2, MYB25, MEK1, AT5G39090, E13L3, AT2G41130, GAUT15, AT5G13260, AT4G05070, AT5G41620, HOL2, AT3G60450, NFU5, AT2G01060,
ATCSA-1, AT5G04710, AT5G14990, PDE338, TOR, ZEU1, AT1G67310, CESA5, MORF1, AT3G62200, AT3G53965, NUP1, GLR2.2, VPS46.2, TIL, ALC, AT5G19640, AT1G77010, TBL20, AT1G02070, AT4G08330, AT4G16970, AT5G26912, NRAMP2, GR1,
AT3G17400, AT2G47410, AT3G24150, AT4G38560, AT5G05750, AT2G46290, CLC-E, AT1G16840, AT5G58520, AT5G61495, EDA10, AT4G00030, AT1G26640, CYP94C1, AT3G53990, AT2G18670, ADK, AT1G53542, AT3G53140, PLP3b, RABA2D, HVA22E, AT2G45990, AT3G59570, EDA3,
AT4G33980, EMB2219, AT1G33020, RIE1, NET1B, AT4G26860, AT3G61720, AT3G21950, AT4G07950, STH, HKL3, AT1G45248, GGP3, AT3G61826, AT1G29041, AT1G71850, AT5G34780, AT2G47530, AT1G52100, AT5G10990, AT5G55855, AT5G64320, AT3G16780, AT3G16840, AT2G41600,
CRCK3, ALG12, AT1G55630, AT1G64500, FBW2, AT4G17540, AT3G52285, AT5G61710, ATG12A, AT3G60410, AT1G11125, AT2G20142, AT5G66060, SHM4, CBSX4, RHS6, TEX1, EYE, AT1G06720, GPDHC1, FAB1A, AT3G17675, AT5G41500, AT4G01090, AT2G42520,
CHX14, AT3G17920, AT5G67010, AT4G35820, AT5G03030, LGT9, AT5G49525, AT1G59833, FUT8, ELC, AT2G01480, MCA1, CER4, AT2G24545, SVL4, Cpn60alpha2, SKIP2, TET14, AT2G01680, RAB1C, GH3.1, NP3, AT5G61510, MLP328, AT1G03220,
AT5G41940, TIM50, AT1G06923, AT3G01820, AT5G23850, AT3G52030, GIP2, MIR390a, MES3, URO, AT5G62510, AT3G12470, CYP72A15, AT1G78070, AT2G34580, AT2G03380, SYTA, AT1G58007, AT4G19130, CSY3, AT1G69470, AT1G02370, AT2G45710, GRF9, AT3G57780,
CXE12, ATPUP13, GSA1, AT3G49400, AT1G18680, FLC, AGL24, AT5G51140, AT4G33560, WRKY22, AT1G77680, GBF2, AT1G11930, AT1G78450, LCR68, AT4G07965, AT5G17110, AT4G03120, AT5G06980, AT5G11325, AT5G55893, G6PD5, AT1G02380, AT1G51410, emb1473,
HST, AT1G63230, COQ3, POLA3, AT1G16800, VDAC2, AT1G51840, AT3G42180, AT1G55890, HSFB2A, SRPK4, AT5G48750, MTACP-1, AT5G52540, AT5G38730, FSD3, AT5G49920, RAD9, AT1G67950, AT2G35765, NCED9, OZS1, MAMI, AT3G47540, AT5G02615,
AT1G06000, AT2G22340, PAO3, AT3G58820, AT3G11591, AT1G29250, AT5G19840, AT4G30310, bZIP16, AT1G30016, ATPXG2, AT1G53633, AT5G54980, MIR848, AT2G44830, FLA16, AT1G30350, AT3G07010, AT3G59052, AT1G55365, AT3G15810, AT1G20480, AT5G51490, AT3G05980, DRH1,
AT1G32250, AT1G03760, AT3G18362, GCL1, NPX1, AP4.3A, RLP26, AT2G21180, DGS1, DRP3B, AT1G71500, AT5G15520, GH3.3, AT2G20723, AT1G75670, AT5G10900, AT1G29030, AT3G12502, AT2G47850, AT1G22410, AT3G51660, GalAK, GAUT1, AT2G34380, AT5G58100,
AT4G22090, AT1G74330, RMR1, AT1G60230, E2F3, AT5G42060, ALMT9, AT1G15825, ZF14, DPA4, AT2G38870, AT1G16850, PTP1, OPT8, AT1G49420, SULTR1;3, AT5G07960, scpl50, AT4G11745, PUX3, AT5G13830, AT2G15440, AT3G23170, SCAMP2, AT5G06790,
AT5G03100, AT1G27100, HBP5, AT1G06002, ASPGA1, CAK4, AT4G36660, AT1G13370, ICK1, AT1G14710, AT5G61400, CDC48C, AT2G35470, AT5G54720, AT2G19260, FLA13, AT3G12870, AKR4C11, ESP1, AT3G50651, AT2G47120, AT3G02290, AT2G44940, XTH6, AT5G58030,
YUC7, AT1G29720, AT4G33930, AT5G21090, THM1, AT2G24615, ADS2, AT1G01453, AT4G38650, AT2G01990, AT1G79600, AT3G44840, TOM2A, AT4G21740, STV1, AT1G54300, AT2G25737, AT1G67360, AT5G51500, AT1G70150, SDS, AT2G20495, ABCI16, CWLP, AT1G03350,
AT3G17430, AT1G80550, FMN/FHY, AGL75, VHP2;2, AT1G32290, AT1G03020, AT3G45770, AT5G42825, AT4G28930, AT1G63830, AT1G20530, AT1G58037, AT3G15180, TOP3A, IAA16, ERD10, CUC1, AT2G41231, AT1G78480, AT4G00590, PDV1, AT3G21460, AT4G38401, SR34b,
NIMIN-2, GolS1, RPS28, AT3G01860, AT2G43580, AT5G11970, RING1B, RHS16, AT2G13960, AT2G36600, AT4G30250, AT1G05860, AT2G27310, ARF18, DGK7, RAP2.1, AT4G09560, RABA1g, NRT2:1, MIR824, AT5G08090, AT2G26692, NEK6, THO5, RAP2.6,
AT5G01595, AT1G01970, AT3G09190, SSI2, AT2G33705, COR413-PM1, AT5G08360, OSH1, AT4G38810, NOV, AT2G38240, AGD8, NDP1, AT1G04930, AIRP2, AT1G50910, TRXF1, AT3G04780, RPT2b, AT4G14300, AT3G45690, AT2G34290, DIR5, AT3G25577, AT3G49410,
AT4G27840, TAF2, AT2G42310, OFP6, NCED6, GlcNAc1pUT1, AT4G03480, AT1G20460, PYR4, MYB99, AT1G08710, UGT89B1, AT2G23110, TEM1, AT5G14080, AT1G28680, AT3G20390, AT4G10740, AT1G03740, GIK, TET13, AT4G19140, BSK3, AT3G24190, FLA15,
AT1G50290, AT4G36010, AT3G55290, NAC050, GH9A1, AT1G11220, AT5G59385, ATB' GAMMA, AT1G17350, AT4G38140, AT5G59950, PANK2, GATA12, AT2G01023, AT2G33850, AT3G11950, ACR7, AT3G29240, RTNLB13, AT5G47460, AT1G29270, AT1G76640, PDF1.2, AT3G56470, AT5G49840,
AT4G37380, NIG, AT3G01430, AT2G23100, AT4G21920, PMR6, TAPX, emb1692, AT4G17260, AT1G55152, ABCI19, AT3G28480, AT1G27890, NRS/ER, emb1796, AT3G20710, MBAC1, ARA-2, AGD6, AT1G44125, AT3G60750, AT5G08540, AT3G03852, AT2G41178, AT5G14360,
AT4G12290, AT5G58480, TGA3, AT5G57170, GPAT4, AT1G79160, AT2G17630, AT3G55020, AT1G25400, SIGF, CYP71B10, AT2G27385, AT4G09649, LPPbeta, AT1G32600, AT5G16930, NATA1, AT5G13210, STY1, ALKBH2, AT5G53080, AT1G33600, FLA8, AT3G54510, AT3G22070,
MIR158b, AT1G53935, AT1G74410, AT5G65560, AT3G50850, AT1G58235, AT5G09540, AT5G18630, STOMAGEN, AT1G27480, AT3G22980, WUS, Phox1, ABCG5, AT5G29560, RPA, AT3G19500, KDTA, COB, STT3A, BT3, AT1G27210, AT3G01850, AT3G21371, ATERDJ3A,
TBL28, APT3, XT1, SUN2, EPS1, AT2G47890, CDT1, AT1G68470, AT2G19630, AT2G38730, RHA1, RAB18, SLP2, AT1G19025, AT1G14940, AT5G20160, AT5G64090, AT1G21770, AT4G02420, AT5G61865, AT2G24560, AT1G49200, AT5G39230, NIC3, scpl48,
GPP1, COX6B, AT1G76020, AT3G01325, AT4G17453, HTB2, CXIP1, AT4G24550, AT3G60710, PnsB2, AT3G52302, CEV1, NDF5, AT4G22610, AT3G01810, AT3G19370, ATMAP4K ALPHA1, BSK10, REP, AT3G03890, UMAMIT7, AT4G18975, ABCA8, AT3G19235, AMT1;3,
LEA4-5, AT4G21903, AT1G24600, SEN2, AT1G54460, AT1G77122, AT5G49945, NAS4, AT3G01930, AT4G13130, TRM82, AT3G19440, ST2A, AT3G14430, AT1G28650, ARI8, AT1G78230, ILP1, AT4G16630, AT4G38090, AT2G43930, GTE7, AT1G60760, AT4G23520, AT5G23920,
AT2G16240, AT3G17140, AT1G66870, AT3G44950, PAG1, AT3G60270, AT3G19680, NTRA, SERAT1;1, RAP2.10, AT4G24160, AT5G27370, OLEO4, GAMMA-VPE, PIPK11, AT5G65990, OFP4, RecQl3, PAD2, AT2G47550, SLK1, RP2, AT5G54040, AT3G26080, AT3G62960,
AT1G28685, AT1G01725, PDX1.2, EMB1789, SD3, AT4G01400, AT5G53270, AT1G12500, RBCS3B, AT5G66755, AT5G07970, RHA3B, PYRD, AT5G45920, CLPS3, OLEO2, EIF2, AT2G17442, AT4G16980, AT1G70650, TAP38, QUA3, AT3G11773, DGR2, EXPA12,
AT2G42485, HGPT, AT4G37295, AT1G09640, AT1G10865, AT4G27720, TBL2, BLH4, AT2G17710, AT4G16100, PUT5, AT2G25250, BT2, NTMC2T5.1, AT1G04778, AT4G24231, APL, XXT4, AT3G12290, AT1G12411, AT1G48860, AT1G67900, AT5G65620, AT5G42200, AT4G17560,
YAB5, ERF5, PAP15, AT3G07870, AT5G04267, SUVR4, MORF6, AT5G26790, AT1G29530, AT2G33855, MES9, TT8, RAD23A, AT1G17830, AT3G22121, PFC1, AT1G24620, AT4G11040, AT5G07135, OHP, ABCB16, PAT2, AT5G13340, AT2G21130, AT5G16280,
AT1G31720, TTN1, AT2G43150, AT2G15170, SIB1, ENODL17, AT3G19970, AT5G54855, AT1G71240, AT3G06160, AT1G79660, AT3G62810, AT2G15270, RGP5, AT4G01700, ABR1, AT5G01790, Tic20-I, AT5G01670, RCA, PUB18, AT4G15940, AT3G08910, RPP27, AT2G26511,
GLX1, AT5G07400, AT1G64760, MEF9, HBT, ERD3, AT3G26490, AT3G17150, AT1G21790, AT5G40830, AT2G15320, AT5G54300, AT3G57500, AT5G16210, AT3G24530, AT2G37160, LSF1, AT3G07450, CAK1AT, AT1G65030, PRK5, AT4G09520, AT2G29654, NAC3, RSW3,
AT4G29630, SWI3C, AGL103, EXPA21, ENODL1, VIP2, AAC1, AT3G07200, AT4G01270, AT2G23672, AT3G49230, AT5G24500, AT1G76270, AT5G20890, AT1G29660, AT3G09980, AT1G05140, AT5G61050, AT1G73875, AT5G10070, OPT4, PFI, AT3G50380, AT4G33905, TBL38,
AT2G33260, LON2, NTL8, AT3G18870, PRORP3, AT1G63340, AT1G80555, AT5G58740, PRA1.B6, AT3G29330, AT5G52552, ACBP4, AT1G50190, AT5G10920, AT1G18430, ARF17, SRO5, AT1G07820, AT2G34050, GDPD4, AT5G47290, PP2A-1, AT5G14690, AT1G01940, DGK1,
AT1G53340, KNATM, AT5G47940, CPK9, AT5G56940, AT2G45620, AT1G61390, AT1G03687, ATCHX1, AT5G37170, CCR2, LTI30, GLP9, AT5G57000, AT-P4H-1, AT1G27530, RAD4, PGM2, AT3G15940, NRP1, AT5G05550, OVA5, AT1G43666, WIP3, AT2G14045,
JAZ3, SPS2F, AT5G66150, AT3G21380, PEX6, AT2G42240, JAX1, AT2G26720, SFGH, AT2G33520, AT5G59140, AT1G54520, AT2G27830, MAC5C, AT2G23171, AT3G61560, AT4G38760, AT3G25840, RAS1, AT3G57580, AT1G66360, AT1G51370, TIM44-1, AT4G34180, AT1G51090,
AT3G25880, AT3G06320, LRS1, AT4G00870, AT2G46520, PSBQA, AT2G34970, AT2G23118, DPBF2, AT5G51420, AT5G25360, AT1G21010, AT4G19980, AT5G15500, AT5G35510, AT2G04090, PYL12, AT3G03990, AT5G49110, AT4G31830, TPS11, XXT5, AT5G44320, AT5G21100, AT5G19700,
AT3G32905, SPS2, DEP, IRT3, B73, AT1G01870, LCV1, AT4G09340, AT1G30290, AT3G20720, AT1G03730, MGT7, CHR1, AT1G79520, AR781, AT2G33550, AT1G49280, AT1G03106, AT3G60730, AT2G46120, OPR1, AAPT1, SDH2-1, AT3G24490, AT5G05300,
AGP18, AT5G15581, MGD1, PRA8, AT1G70050, LTI78, AT5G42860, PGM, AT5G61890, AT5G43680, AT1G74840, RGF6, AT2G28450, AT2G01008, AT1G47497, AT3G28230, AT3G58280, NRT1.7, AT5G63170, AT4G11870, AT1G67865, EMB1030, AT3G10526, AT5G10130, TGA1,
TCP17, AT1G33270, PRP4, LCR69, AT3G55573, AT3G28330, AT2G14846, AT2G47115, SPPL3, AT1G02965, PMD1, GASA3, AT2G41440, AT5G21020, GATA7, RABA5E, AT5G37550, BHLH92, RPE, AT2G19130, SIS, AT3G50790, AT3G62710, CYCD3;1, GAUT6,
AT2G41760, AT2G14255, WVD2, AT2G14860, VPS20.1, ELO3, APRL4, AT3G14390, AT2G41342, AT2G45161, AT2G05765, CYSB, AT2G21700, AT2G37150, AT3G17720, PRF5, AT1G22065, LHB1B2, AT5G66840, AT2G01720, GH9B18, AT3G49645, AT1G26200, AT1G73570, AT4G14290,
AT2G32350, STP6, NAC003, MORF9, AT1G79300, AT3G03290, AT3G09540, UGT76E1, AT4G01140, AT5G63830, AT2G13690, AT1G13780, AT3G03610, SRS2, KIN2, LTPG1, TCP11, AT3G61420, STP4, AT2G40050, STR16, AT2G24420, AT2G25735, PAP8, AT1G19400,
BRU6, CCP3, PP2C5, SLOMO, MUR3, NIC2, AT3G50682, AT4G14000, AT2G31010, AT3G53065, GDI, AT1G27200, AT2G24410, AT1G13350, EC1.5, AT2G43850, AT3G48120, MSR2, XBAT33, AT4G10130, BSK7, AT1G64580, AT3G15290, RFC3, AT3G07850,
HMT-1, PREP2, AT2G46535, AT1G45180, AT2G11462, AT2G05580, CHX25, AT5G58005, ERD7, AT5G66710, AT4G39550, ZAP1, AT1G55590, AT1G30300, ATK1, AT1G53345, AT4G12050, AT1G29540, AT4G18300, AT5G48020, AT1G62880, PRA1.F4, ATGLR1.2, ARI2, RGL3,
AT2G36895, AT5G14580, BGLU3, ADK1, BET10, AT5G11900, AT3G07460, AT1G02210, AT1G28530, NF-YB11, AT1G16445, CPK16, AT5G61940, LARP6a, AT2G42270, AT4G01985, AT1G29670, FAR1, TMT2, AN, AT1G02160, IQD11, AT3G11405, NAC058, AT5G67020,
RAD52-2, QUL1, AT2G04280, AT2G41730, PHOT2, PBC1, AT3G59830, AT4G29580, AT4G18530, AT1G80640, GLIP6, MOL1, AT5G22820, AT3G05670, ROC3, UGT78D3, AT3G14890, AT5G11650, AT5G67170, AT1G74370, AT1G28610, AT2G43700, AT5G41265, AT1G60505, AT4G38640,
AT5G20580, PLDP2, TPI, AT5G15140, AT1G08165, AT4G29310, MOR1, AT4G10270, AT5G04170, AT3G06640, PYL7, TAF8, NKS1, AT5G07140, AT3G13310, AT5G49370, AT1G77770, AT3G63270, AT2G17280, AT4G27510, AT1G54290, AT2G37980, AT1G32172, AT5G26150, AT2G33847,
HDA6, AT1G12440, AT5G04680, bHLH093, AT2G37780, AT1G10090, AT3G51500, PUB19, AT1G72170, LHCB4.2, AT3G20360, AT3G06035, PP2-A1, AT3G13140, AT4G35025, AUF1, EMF1, AT1G22885, AT5G47570, SHI, MSH6, VAB1, EMB1968, AT1G10585, TOM3,
CLE14, CTF18, GLCAK, AT2G32970, MIR169e, WEB1, AT1G67920, SCL8, AAE14, AT1G18560, PHB4, BUBR1, AT3G53550, AT5G41180, AT4G25020, AT3G49830, MYC2, PLC1, UBL5, AT5G55330, AT1G55820, AT1G21470, RKP, AT5G58750, EDA9,
TBL16, HSF1, AT1G32950, AT5G19100, AT3G25060, AT5G18700, AT3G44800, ATGRIP, AT3G02700, AT1G36150, AT2G01422, SAUR27, PEX13, CEL5, AT3G05130, AT1G80060, sks17, UNG, AT5G45730, MENG, AT3G01085, AT2G42920, AT3G03160, AT5G22070, EXPB1,
AT3G01170, AT1G08890, SUS2, PRA1.E, AT5G14540, BGAL14, AT1G80940, AT4G38940, AT3G61827, RBL3, AT1G21400, AT1G08870, GH9B1, PORB, AT5G09310, AT3G19520, AT1G63820, BIN2, AT5G41860, AT4G34560, AT1G19960, AT5G10820, AT3G50420, AT5G66810, AT3G24840,
AT5G06165, AT3G44970, AT4G34090, UGT72B3, AT3G12350, AT3G18215, AT5G63380, AT2G39805, AT5G51360, WOX13, AT3G19274, PYM, HEB1, AT3G01950, SRS3, AT1G12380, AT3G44190, GG1, DL1D, AT2G40460, LDL1, AT5G57510, AT1G01130, COR47, AT3G19340,
BGLU15, AT4G17100, AT5G44540, AT1G57730, AT5G22100, AT5G17210, AT3G07860, AT3G57470, PEX1, AT5G62330, ATXR6, NCRK, AT4G27585, AT1G23300, PIA1, PRF3, AT3G62620, AT1G71950, AT2G33690, AT4G33940, PHR1, AT5G15510, UMAMIT44, FU, AT1G19290,
AT3G25580, AKR4C8, RABC2A, SPHK2, USP, AT5G52355, TAF12, AT3G49970, AT5G16160, PES2, AT3G15055, AT1G63810, FT1, RDUF2, AT3G09310, AT4G17760, AT1G64490, AT3G14560, AT3G15520, MMD1, PAC, GulLO1, AT3G54625, AT4G22170, ABCB9,
AT2G23120, LBA1, AT5G15910, SCRL23, PERK15, IDH-IV, AT2G25185, ERD1, CRF2, AT5G57570, AT5G63100, AT5G47660, AT2G20590, AT4G21300, AT1G04684, CYP71A19, AT4G20840, AT1G06650, SIEL, AT5G34871, AT3G15710, PPa4, CAC3, AT1G69790, AT2G44340,
XTH20, MYBC1, ABCE3, UBC13, AT4G11845, AT5G04160, AT1G73066, AT1G25682, AT2G22795, TRS120, AT3G04040, AT1G28570, AT5G39020, AT1G78780, AT3G58795, PTR1, AT1G54420, CCR1, MAN1, AT1G77600, ADF5, AT2G47830, AT5G41850, AT3G18170, AT5G45910,
AT2G25355, RABH1d, SOL1, MCT2, TH9, AT5G66500, RS31a, AT3G55760, AT4G35030, AT3G13350, TMT3, AT5G19370, AT4G10940, AT5G44980, DRP4A, NAKR3, AT1G49390, AT1G65570, AT5G53050, PI-4KBETA2, GUS2, TLP-3, AT5G58490, AT2G25200, ADR1-L2,
AT3G09630, PSY1, AT4G38410, AT2G24780, AT4G39838, GCN2, ROS3, AT5G47300, AT3G05170, AT2G40480, DGR1, NAS2, AT1G68250, AT1G33330, AT3G06145, APK2B, AT3G44280, AT5G19290, CCP2, AT3G55350, AT1G56385, AT2G43590, APTX, IQD23, AT1G27470,
AT2G01070, AT5G67640, AT4G35880, RAD23B, LTP2, AT3G53890, ABCB1, CCP1, ZIP3, PRA1.B1, AT1G78280, PFK7, ANK1, AT1G27710, AT5G38314, AT5G17910, AT5G60460, AT1G69460, AT3G13500, AT1G63310, AT4G18680, AT4G08867, AT3G14320, AT3G06770, AT3G25030,
MTHFR2, MYB46, CESA1, AT5G61290, RCI3, AT3G24710, AT3G32896, AT1G80380, AT1G33415, AAP1, AT1G04570, MSR1, AT5G41280, AT3G29800, AT3G55930, AT2G41800, AT4G35530, AT2G47350, AT1G17670, APK4, AT5G64430, AT5G22875, PP2CG1, CYP706A1, AT1G59550,
AT2G13660, NDL1, MEI1, AT5G38670, TBL23, AT2G27430, AT3G49140, ALE2, AT5G33330, G3Pp4, AT2G28460, AT1G33670, AT4G30540, sks5, EMB3135, AT4G22290, ERF11, TT5, AT2G36130, AT3G03410, AT2G23348, KIN1, MRH2, FIP1, AT5G24340,
AT4G01575, AT3G12585, RHS12, AT5G38720, SIRB, AAR3, AT1G31240, ATS1, AT3G29630, RLP13, SHV3, OSM34, LCR9, PMP, RECQ4A, AT5G11850, AMK2, NF-YB2, AT5G55508, EHB1, GALS1, AT1G05380, AT3G02740, AT1G56345, CRK32,
AT5G21940, AT2G47844, BPG2, AT5G44330, PGPS2, AT4G13590, MDP40, AT2G17845, AT4G16748, RD2, EMB1923, AT1G06137, EER5, SNRK2.1, AVP1, AT3G50845, SKS6, AT2G41120, ERF53, SRS7, AT5G02540, AT1G63570, PLP3a, AT1G11100, MRPL11,
AT1G17520, AT3G55430, AT1G73750, AT5G54850, AT2G27360, PUP14, ENO1, AT2G46915, AT1G78030, AT1G05030, CYP76C2, GRP9, AT1G72110, RBR1, AT3G13840, HVA22D, AT1G57613, AT1G68500, AT5G43020, ROL5, AGP6, AT1G53060, AT1G06010, AT3G23160, AT1G73850,
AT2G04080, AT2G34910, LHCB6, AT5G06750, AT3G15480, AT1G78760, HAI3, GAUT11, SPL1, HCF136, ATCHR12, ETFBETA, FBA8, PAP23, AT2G19410, AT5G43030, GH9B8, MPK20, AT2G45820, SARA1A, AT5G17500, PRA1.B2, AT1G16705, AT3G50751, AGP17,
AT3G18210, AT1G33170, AT5G10946, AT3G11960, AT5G45700, 3xHMG-box1, AT3G03280, AT2G28920, PBC2, AT1G11390, CASP1, PPC4, MAPR4, AT1G72160, AT3G09030, AT3G26700, AT5G66420, GTE6, AT5G07570, UDG4, AT3G24518, P1R3, AT2G23840, RP1, AT3G09870,
AT1G58248, SERPIN1, SHS1, AT1G73885, AT3G51390, RPS15, AT2G21187, AT3G04525, AT1G26290, AT5G22810, XIB, AT5G12270, AT5G50930, XIP1, ACS8, AT3G58700, TPR3, MIR777, THA2, AT5G02710, MTM1, WIN1, U2.2, MAGO, AT3G44798,
AT2G35540, AT2G27480, AT4G33060, AT3G31051, FPF1, AT3G57570, AK-LYS1, AT1G80630, PIL6, APE1, AT5G09975, AT1G16320, AT1G71865, AT5G09976, AT3G02750, AT1G66553, AT1G64890, CYP76C4, SIP3, AT4G12680, POM1, AT5G06970, AT2G27500, AT2G20780, TTG2,
EMB1865, MES10, UMAMIT26, AT1G05410, AT5G47360, AT1G07901, AT3G05510, AT1G49475, VPS35C, AT2G23690, AT4G34960, AT5G42850, SP1L2, AT5G06755, AT4G17140, MAPKKK14, AT1G11380, AIG2L, KNAT2, TUA6, AT5G23360, AT3G25210, IAA5, SD1-29, IRX15-L,
AT2G31005, AT2G37585, PFK2, AT4G06534, ARR6, AT3G12950, AT1G45170, AT5G15820, AT5G11580, AT1G19500, AT1G15830, AT1G57610, SDH1-1, AT2G26840, AT3G07000, AT3G61260, QUA1, AT2G41610, AT5G07030, AT4G28550, AT3G51220, AT4G28460, AT1G29470, MIR172b, UVI4,
ECR1, AT2G04100, ROC5, UGT85A4, AT4G14100, CRF3, AT4G12005, AT4G33070, AT2G36320, AT1G49015, AT5G39000, PEX12, AT5G02960, RLK902, WCRKC1, AAE1, MORF3, UCC3, AT4G30825, AT3G21945, MYB119, BGAL3, GLX2-5, AT3G57910, CINV1,
AT3G56740, AT2G20360, PLA2-BETA, ZIP4, AT5G14011, AT2G16990, PTAC5, AT2G36570, AMT1;4, AT5G64730, NUDX19, AT2G16360, CSI1, AT4G11876, AT5G18525, AT2G28720, AT2G44060, AT1G50954, AT2G15345, AT1G61750, TBL24, AT3G25716, AT4G24204, AT1G63730, AT3G07750,
AT4G30830, SUMO3, ATP3, AT4G30975, AT1G28500, AT4G13400, ACS4, BGLU1, AT2G36950, AT1G64405, AT4G13990, AT2G46490, AT3G26470, MEE26, RTFL15, AT2G42425, DMP1, AT5G42570, AT4G06744, AT4G38552, AT2G42550, AGP23, AT3G55940, EHD1, AT2G45910,
AT2G46930, AT3G48600, ARF10, MIF3, AT5G54970, AT3G07025, PH1, RAP2.9, AT2G39360, AT1G27150, PUB9, AT3G57490, ABCG12, CINV2, AT3G02930, AT1G20100, AT5G44710, FDM3, DOF2, AT1G55380, MIR868, AT4G15475, AT3G19880, AT1G70270, AT5G19950,
AT3G06545, AT3G42148, AT1G04200, WRKY26, EMB1895, AT5G62930, AT4G30650, AT5G67510, AT2G16800, NUDX26, AT1G80130, ATU2AF35A, AT1G51240, AT3G61870, AT3G26782, CYCT1;3, LBD9, AT5G11225, NF-YC7, AT1G71235, MPK4, AT5G49610, BZIP25, AT1G49750, AT3G18250,
EXPB3, SWEET10, ATGP4, TRM13, NG1, AT3G50270, AT5G61412, ZCF61, NUDT7, CB5-A, AT5G65290, NAC069, PP7, IQD3, XRN3, AT4G13955, PDF1.5, RACK1C_AT, AT2G20930, LST8-1, CPB, AT1G23180, AT1G19110, LOH1, AT3G13882,
AT4G26055, CIP7, NTMC2T5.2, AT3G60300, SEP4, AT1G10747, AT5G39730, AT5G39940, BGLU19, FAD6, AT3G23420, MIR398a, AT1G02960, ACBP5, AT3G01490, AT5G18360, AT2G46170, MEE48, MCM10, SAUR28, AT3G42150, CK1, AT4G02040, AT3G61200, NAP57,
AT5G17100, AAP8, AT3G51510, GRP5, SP1L5, AT5G12930, AT5G47690, APG8A, EMB2421, AT3G05905, ENODL14, AT1G47920, AGL14, AT4G00467, AT3G53600, AT1G33230, Y14, AT5G66470, RBL6, UBP7, AT2G21385, AT3G43580, LBD11, ABCG33, AT2G37240,
EML3, AT1G11608, GATA11, AT2G03310, AT3G61755, AT1G22730, AT1G27090, HSFA3, AT2G25760, TRX5, AT5G65960, AT1G11560, AT1G60525, AT1G79290, AFH1, AT5G14680, AT2G34585, CRT1, AT3G17712, AT5G19060, AT2G20784, AT4G38405, sks3, AT5G01170, PRA1.G1,
AT3G09550, SCL28, AT1G20110, AT3G14431, AT1G20810, PAP9, AT1G06730, AT1G19530, AT5G01970, AT4G29735, AT2G25964, GT18, OEP16-1, AT4G22800, AT3G43583, AT1G07840, AT1G53210, AT1G60380, AT3G61829, MTO3, AT4G18030, AT4G31875, AT3G03405, AT1G58170, LHB1B1,
PGIP1, SPL12, cycp3;1, UBQ10, AT1G78040, AT5G53260, AT1G20490, RR14, AT1G76870, AT2G34530, AT5G17460, AGL67, sks15, AT2G47780, SAR1, AT2G31810, AT4G15765, AT2G25130, AT1G24420, AT1G56270, AT5G03640, AT3G51180, PME1, HAG1, ATS9,
CCD1, AT5G49435, AT2G38152, AT1G28540, AT1G44542, AT3G60897, AT1G01305, AT2G21690, HTA12, H2AXA, AT1G55430, RIN3, APD2, FIP2, AT2G38025, AT5G05180, AT5G41450, AT5G56140, AT4G25210, AT5G61330, WEE1, AT5G57460, AT1G45688, AKR2, AT4G02540,
AT1G68770, AT1G80930, AT1G78060, AT3G06150, AT1G26235, AT4G30780, AT1G04670, AT5G25070, AT3G03070, AT2G02061, AT5G05330, AT3G16850, ABCI21, PIPK10, AT1G13610, AT3G53820, AT3G16350, WRKY4, AT2G26200, AT3G09440, PSBO1, AT1G04945, PSB29, AT1G16180, CGR3,
AT5G23950, AT4G25930, ATK2, C4H, AT2G03370, AT2G20270, AT3G26130, AT2G03250, EGY2, AT2G37140, AT3G01160, GLDH, AT2G22900, AT1G02710, ATHXK4, AT2G43300, AT1G55880, AT5G10710, AT3G54940, AT2G35208, GDU6, CLE13, MEE23, AT3G61750, IQD20,
AT3G43420, AT3G08920, AT5G26740, WRKY8, AT5G03830, AT2G45700, DEAR3, AT5G35870, GONST2, CAM5, GRP20, AGL98, AT5G54585, AT2G03330, GlcNAc1pUT2, AT4G02370, CXIP4, CPSF73-II, ANNAT1, AT2G05812, WRKY15, EXLA3, AT1G27170, ROF1, GLY3,
AT1G12064, BSK9, NAD-ME2, AT1G03560, KEA1, AT1G15170, AT4G27880, AT1G65070, AGL96, AT3G03440, NAC048, AT2G23400, AT5G59450, AT4G32272, AT1G18440, AT1G48750, MKK9, AT2G22280, AT1G78010, GBF3, BGLU8, AT5G11416, SUN1, AT3G47830, AT4G39570,
CSLG1, PP2-A3, AT3G55420, AT3G21620, RLP33, ARC6, AT3G54910, AT3G19200, FRS6, RPA32B, AT3G07940, 5PTASE11, AT1G76170, CNX7, AT4G24805, AT1G67365, AT5G59240, AT4G02940, AT2G01010, CHX18, AT5G58510, AT5G02021, RALFL24, AT4G30970, AT5G18540,
AT4G29690, ZIP5, FRUCT5, AT5G01610, AT4G09587, SHY2, BGLU17, AT2G20635, AT2G28130, ENODL19, AT5G23350, CNI1, CLE43, AT1G03022, AT4G16190, AT1G54670, FRS9, AT3G13700, AT4G32530, AT4G23760, HAT14, AT4G38092, DPMS3, AT4G14490, AT4G21890,
CKL13, AT3G61715, MES4, GOS12, WIP4, AT3G04890, CAT4, COX17, AT1G56350, ATCSLB05, AT1G16170, AT3G03150, COL3, AT4G16510, VEP1, AT1G79170, AT1G14670, NIMIN1, AT1G11850, AT5G57830, AT4G25707, CYP709B2, AT1G15970, DPL1, TAS3b,
ELIP2, AT1G50920, AT2G41710, UGT71B6, AT1G18415, 3xHMG-box2, AT3G20850, AT5G39410, AT1G20990, AT4G25660, EFS, CRY2, OGG1, AT2G34250, AT3G18310, AT1G78620, AT3G61540, AT1G56540, AT2G37310, CAT5, AT1G73940, AT5G65650, AT3G55680, AT3G18535, APO2,
AKRP, AT2G23390, AT1G76185, AAO3, XRCC3, EMB2771, BTI3, MEE31, AT3G26935, AT1G53200, emb2737, AT4G18520, AT5G49530, AT1G80290, AT1G55160, AT4G24170, ERF71, AT5G13350, AT1G04770, AT4G32190, AT5G50040, ARF16, AT1G17620, AT1G80245, iqd15,
AT2G17705, AT5G16420, AT4G14500, AT1G11640, SGT, MGT4, NBP35, TPPI, PAI2, ZFP5, AT2G24230, AT3G57340, AT5G11810, AT5G41140, RARE1, AT5G16100, AT1G11785, RSW10, AT2G42480, ARA4, AT3G29075, NAKR2, AT2G43140, MCM9, AT3G19920,
XTH8, AT1G72120, AT3G45443, CCD7, AT3G55570, AT4G14280, AT2G43235, AT3G06778, AT4G34760, AT5G13200, AT5G14050, AT3G51915, AT2G05995, ROC7, AT2G47960, AT4G31760, RECQL2, AT4G10030, BT5, AT2G20940, AT2G35480, AUF2, OASC, AT5G41470, AT5G05310,
AT2G31990, AT3G07250, ATVPS33, AT2G34100, AT4G25719, AT4G03460, MYC3, UTR1, UBP25, PLA-I{beta]2, iqd2, RALFL31, ADT1, AT1G05740, NEK3, AT4G22165, AT4G08540, TIM23-1, GTG2, AT1G73020, TRX-M4, OBP1, TRM4, MOS2, AT4G39520,
AT4G21570, EXO70D1, ckl4, AT4G14360, NDB2, FUS9, AT1G22720, AT5G18970, NF-YC1, AT3G01210, AT4G00585, NAGS1, AT2G37200, PHT3;1, AT1G07728, AT5G15220, AT1G59860, RTFL19, ACHT3, AT1G55625, AT5G02450, NUDX1, AT1G07615, MCT1, GA3OX4,
AT1G62333, AT4G28200, AT3G27120, NEK1, AT3G26590, MIR165b, AT1G61920, AT5G64450, emb1187, AT3G16330, AT3G57540, AT4G21902, ABCG27, TRM10, AT2G16230, AT1G23074, AT3G17080, BZO2H1, AT4G27560, AT1G12760, TBL19, SFR2, AT1G19410, AT3G60420, AT5G10910,
AT1G01310, FRI, AT5G55580, SNOR95, S1P, PHS1, AT3G10810, SMP1, AT3G23740, AT4G32090, MAP2A, AT1G73560, AT5G64160, MC1, ABCI20, NFU4, AT2G39240, AT5G61170, AT5G15880, AT1G80230, Tic20-II, AT3G52710, AT3G13226, AT3G21290, AT1G71828,
AT4G15770, RIC3, AT3G57900, BGAL2, AT4G17180, NTMC2T4, PAP25, AT5G19025, AT5G02850, EFR, UMAMIT16-psi, AT3G63540, PIRL8, SIP2, AT5G49138, AT1G77940, MTHFR1, AT4G14622, ProT3, NAC027, U2AF35B, AT1G14590, AT2G38010, AT1G33680, PHB2,
AT2G41670, AT4G25550, AT5G11230, MAPKKK18, AT3G28223, AT5G59760, RNS1, AT1G34340, AT3G04830, AT4G14380, CNGC18, AT2G38630, AT2G38480, AT1G02330, AT5G41580, AT1G65080, AT5G43410, AT2G47680, PERK7, SPPL5, AT3G15200, AT4G14695, AT2G34060, TOM6, AT2G47690,
AT3G26950, CLE41, AT3G25805, AT5G10080, AT5G13030, TUA5, AT1G71760, AT3G06895, AT1G19710, AT1G30800, NAS1, AT1G09483, MIR157c, AT4G28405, PHYD, AT1G16022, SRO1, AT2G22088, AT2G34360, ChiC, AT3G22100, IRE1-1, GRF10, DRB4, CESA2,
AT5G06700, RABH1a, AT3G56120, GSTU20, AT4G09630, AT5G17570, SYP111, AT2G42170, EXLA2, AT1G02305, BBX21, AT5G14210, AT4G36510, AT4G16500, PDC3, AT1G26270, AT3G47200, AT3G18880, PRHA, AT2G40233, Cpn60beta4, AT5G25080, AT3G02710, EDA11, FLA17,
ABCG41, AT5G38750, MIR169f, AT3G18230, GSTF10, PPT2, AT5G08200, PME38, AT1G74630, AT1G07128, GILP, AT5G54531, AT5G41460, AT3G55690, AT2G05500, MES6, AT2G22155, BETA-VPE, AT5G19960, AT3G48460, AT4G03610, AT2G44630, ATK3, AT2G18193, AT5G40790,
AT1G80580, AT5G52550, SIG2, AKR4C10, SULTR3;2, AT2G20830, AT2G37320, AT4G28920, SYP21, MIR156b, AT5G20225, AT2G34300, AT4G01703, AT5G21080, AT3G50650, PRP40C, AT3G63340, AT5G22140, AT4G08455, CDKC2, AT3G50860, ACD1-LIKE, GH9C3, AT1G10350, EMB2730,
AT5G27980, AT4G13220, THH1, AT1G67850, OTLD1, AT5G50990, AT4G37660, DRT102, AT1G15590, AT5G01780, PELPK2, AT3G09585, AT1G34110, AT3G24510, AT4G25710, TRP1, EXT12, AT1G75210, AT3G03420, MEE27, AT3G61010, MTO1, AT3G53970, AT1G08530, AT1G71180,
AT1G71410, AT4G36032, PrfB3, AT2G41870, MIR156d, PFD1, ERF-1, SPCH, AT2G44210, AT4G13070, AT5G15870, AT2G42320, DOF6, WAG2, AT1G01930, CLC-D, AT4G39170, AT3G08960, RUS5, PRN, AT5G10700, IMD2, AT3G44140, CSD3, AT1G11550,
AT5G49280, AT2G38030, GPAT7, AT5G18220, AT1G11110, AT2G44410, AT2G40200, AT1G13930, AT5G55505, AT4G20030, AT2G05510, ALF4, SOS1, CKX4, AT1G15165, AT5G62660, AT1G79620, GolS3, JAZ6, AT5G38990, bHLH38, AT2G25950, VDAC5, AT1G32470, SETH6,
AT1G65830, AT1G02060, AT5G01881, AT1G56612, AT3G13175, AT4G38260, AT5G65840, AT5G17540, AT5G58530, AT5G24200, NDL2, EDM2, AT4G36580, AT2G44640, AT1G72530, AT1G26650, AT3G17130, AT1G52270, AT3G28980, AT1G77880, AT4G01410, AT5G41130, AT5G62350, AT5G49320, NUDT2,
AT1G04430, AT1G18550, CA1, SOB3, AT1G68568, UBP1A, SNRK2-8, NAC005, AT3G16680, AT1G13820, MBF1C, AT3G41761, AT5G19030, TLP2, RHON1, AT4G25920, AT3G04854, ABO5, AGF1, EXO84B, AT1G11770, AT5G07950, LCR58, EMB3103

Family: AP2EREBP
GEO sample: GSM1925134
